Organism: Mus musculus
Source: miEAA, miRTarBase mature

microRNAs (1):
mmu-miR-15a-5p

microRNA set: Zw10
